Organism: Homo sapiens
Source: Harmonizome dataset GeneRIF Biological Term Annotations
Set type: biological term
Association: gene-biological term associations from literature-supported statements describing functions of genes
Measurement: association by literature curation

Genes (12):
- CDC50A (cell division cycle 50 P4-ATPase accessory subunit A)
- PLEKHA3 (pleckstrin homology domain containing A3)
- NPHS2 (NPHS2 stomatin family member, podocin)
- PPP1R15A (protein phosphatase 1 regulatory subunit 15A)
- KCNK4 (potassium two pore domain channel subfamily K member 4)
- ABCA12 (ATP binding cassette subfamily A member 12)
- EPN1 (epsin 1)
- SMPD3 (sphingomyelin phosphodiesterase 3)
- SMPD2 (sphingomyelin phosphodiesterase 2)
- FGF2 (fibroblast growth factor 2)
- TRPV1 (transient receptor potential cation channel subfamily V member 1)
- ATP11C (ATPase phospholipid transporting 11C (ATP11C blood group))

Gene set: leaflet
